# kinetochore microtubule

Organism: Rattus norvegicus
Source: Gene Ontology annotations
Aspect: cellular component
Evidence codes: IBA biological aspect of ancestor; IEA electronic annotation; ISO sequence orthology; ISS sequence or structural similarity

Any of the spindle microtubules that attach to the kinetochores of chromosomes by their plus ends, and maneuver the chromosomes during mitotic or meiotic chromosome segregation.

Genes annotated directly (3):
- Rab11a (RAB11a, member RAS oncogene family): colocalizes with, IEA | located in, ISO
- Kntc1 (kinetochore associated 1): is active in, IBA | located in, IEA; ISO
- Zw10 (zw10 kinetochore protein): is active in, IBA | located in, ISS; IEA; ISO

Genes annotated directly: located in, ISO (7):
Chmp4b Chmp2b Chmp1b Ube2m Chmp2a Bbln Chmp4c

Genes annotated directly: located in, IEA; ISO (7):
- Kif18a (kinesin family member 18A)
- Chmp6 (charged multivesicular body protein 6)
- Chmp3 (charged multivesicular body protein 3)
- Chmp1a (charged multivesicular body protein 1A)
- Cenpe (centromere protein E)
- Chmp7 (charged multivesicular body protein 7)
- Chmp5 (charged multivesicular body protein 5)

Identifier: GO:0005828
Synonyms: pole-to-kinetochore microtubule
Parent terms: is a spindle microtubule
